Organism: Homo sapiens
Source: Harmonizome dataset TargetScan Predicted Conserved microRNA Targets
Set type: microRNA
Association: target gene-microRNA associations predicted using conserved miRNA seed sequences
Measurement: association by computational motif search

Genes (337):
EMC8, SPTBN1, PARP8, NETO1, LSAMP, ASCL1, PSMD1, COX17, PLAC8, CERS6, SLC4A4, NR2C2, SLIT3, AXIN2, PAFAH1B2, PLOD2, RAD54B, ELAVL4, DIAPH2, CA3, MED19, IMPG2, CTLA4, MIEF1, SLC29A3,
VGLL4, CFTR, RNF214, PITPNB, RBPMS2, ERCC6, TET3, KCNA1, RBBP5, ENDOU, PIP5K1A, NR4A1, JUND, BCL10, GPATCH4, VGLL2, KLF4, ADORA3, UBE2F, GNAO1, HAVCR2, HRH3, CDC73, SEMA4D, UNC5B,
C11orf87, SPRING1, EPHB1, CASK, LBH, ZSWIM7, DAZ2, HDHD5, PTPRD, DAZ3, DAZ1, BDP1, DAZ4, CDK6, TAF11, LOC100130705, IL36G, ANK2, SLC8A1, NPNT, CR1, TPX2, EXD1, RAD1, B4GALT5,
DTWD2, LEPR, SPATA4, USP12, FXR1, PGBD5, CREB1, ILRUN, RNF168, TAF8, RHEB, TAL1, ACVR2B, C1orf21, CHRNB1, PLXNA2, TNPO1, LUZP6, GANAB, ULK2, ELAVL2, KCTD7, PNMA8A, KCNG3, LZTFL1,
CDK17, UPF2, POLR1D, CRMP1, CSMD1, SLC4A8, ASB7, MTPN, PDE3B, KALRN, SETD1A, PCNX1, PI4K2B, GSE1, CHRM2, ARID1B, BPTF, COL4A6, TMEM178B, FBXO21, AFAP1L1, CXCL6, BAALC, USP9Y, ARL5A,
ARRB2, CLPB, TSC22D3, CFAP91, CMIP, TSSK2, UST, FBXO9, HNRNPA2B1, CENPBD1P, PHACTR1, BCL11B, E2F7, CWH43, ZBTB21, YES1, KPNA4, SLC35E3, ADAM19, EIF1AX, NMT2, MFAP5, SOCS7, LSM5, BCOR,
CHSY3, LRRTM3, TARDBP, MFSD11, PHACTR4, PRRX1, NHLRC2, JPH4, RAB22A, APC, CXCL5, OSTM1, CUL4B, TTC29, JARID2, FYRD1, CCNT2, ARLN, IRAK4, LORICRIN, LIMK1, NR1D2, MTAP, CREB5, ACAN,
DGKI, ADRA2A, EGFR, CPD, BBS12, CALN1, KNG1, CALB2, PTPN11, TMEM107, C14orf119, SRP19, CDK19, DYNLL2, ARCN1, FUT9, NR2F2, HMGN2, KITLG, AGAP3, C11ORF48, ENAH, RIMOC1, CREBBP, C5orf47,
RUNX1, CASR, LMO3, DCAF7, MAGT1, DPYSL3, CYTH1, ZFP91, TM9SF3, MTUS2, POU4F1, KDM5C, GRAMD2A, ST8SIA2, B3GLCT, TAF4B, MEGF11, UBN2, KDM6B, PTGFRN, DESI2, HNRNPA3, ZMAT1, CTDSPL, CCDC25,
CUX2, ZBTB44, NDRG4, ENPP1, ATP5MC3, WDR33, YTHDC1, POU2F2, RALGAPA2, DENND5B, TLCD2, ZFAND5, MIDEAS, ELAVL1, MTFMT, WTAP, SH3BP4, KCNK6, NKIRAS2, PANK1, RPRD1B, BICD2, EFNB3, GABBR2, CREBRF,
UBE3C, FBXO33, USP5, NCBP3, TRIM10, HOXB6, ATP2B2, SLC5A7, RASAL2, CTIF, ERLIN1, CNTN2, AMER1, SLC5A3, TNFSF14, ZNF664, EPHB2, SKI, DIPK2B, CRYBB3, SNX27, CHRM1, EEF1AKMT3, KLHL6, MOCS1,
ZDHHC22, ATXN7L3B, SENP1, NCOA1, HELZ, UBN1, GPATCH8, SPOCK1, FOXO1, PHF21A, DNAAF9, PHF8, YEATS2, ZNF609, CACNA1C, RLIM, ZDHHC9, ARHGEF39, CD84, VPS41, GNL3L, CAPN6, OTUD7B, SPRED1, BMF,
MEX3A, PLAGL2, SLC23A2, NKD1, SYT2, ZNF286A, PSEN1, AMOT, CAMK2A, USP9X, RNF169, MLLT6, CLSPN, TNRC6B, STX3, TNRC6C, ZBTB38, AMER3, LRP6, RPS6KA3, PTGR3, PRDM16, TGFBR3, SLC7A11, GIGYF2,
STAMBP, MAPK8IP3, BCL2L15, AAK1, ARHGAP35, SAMD4A, ADCYAP1R1, MAP3K20, C22orf46P, KSR2, KRT80, FBXL20

Set: hsa-miR-4778-3p
Link: http://www.targetscan.org/cgi-bin/targetscan/vert_70/targetscan.cgi?mirg=hsa-miR-4778-3p
